Phenotype: decreased circulating parathyroid hormone level
Species: Mus musculus
Database: Mouse Genome Informatics, Mammalian Phenotype annotations of single-gene genotypes
Description: reduction in the blood concentration of the hormone that regulates and maintains intracellular calcium levels in the body
Identifier: MP:0002905
Synonyms: decreased circulating level of parathyroid hormone; decreased circulating PTH level; reduced circulating parathyroid hormone level
Parent terms: is a abnormal circulating parathyroid hormone level; is a decreased circulating hormone level

Genes whose perturbation gives this phenotype (10):
- Casr (calcium-sensing receptor): Casr<Nuf>/Casr<Nuf> PMID:15347804; Casr<Nuf>/Casr<+> PMID:15347804
- Clec2d (C-type lectin domain family 2, member d): Clec2d<tm1.1Mgil>/Clec2d<tm1.1Mgil> PMID:18782774
- Fgf23 (fibroblast growth factor 23): Fgf23<tm1Tyam>/Fgf23<tm1Tyam> PMID:14966565; Fgf23<tm1Sliu>/Fgf23<tm1Sliu> PMID:16449303
- Galnt3 (polypeptide N-acetylgalactosaminyltransferase 3): Galnt3<tm1Mjec>/Galnt3<tm1Mjec> PMID:19213845
- Gcm2 (glial cells missing homolog 2): Gcm2<tm1.2Malx>/Gcm2<tm1.2Malx> PMID:24736975
- Gna11 (guanine nucleotide binding protein, alpha 11): Gna11<em1Mman>/Gna11<em1Mman> PMID:28194446; Gna11<em1Mman>/Gna11<+> PMID:28194446
- Gnas (GNAS complex locus): Gnas<tm2.1Lsw>/Gnas<+> PMID:15811946
- Jak1 (Janus kinase 1): Jak1<M1Mhda>/Jak1<+> PMID:23791841
- Pth1r (parathyroid hormone 1 receptor): Pth1r<tm1Abas>/Pth1r<tm1Abas> PMID:16840548
- Slc34a1 (solute carrier family 34 (sodium phosphate), member 1): Slc34a1<tm1Hten>/Slc34a1<tm1Hten> PMID:9560283
